Organism: Mus musculus
Source: Enrichr library TargetScan microRNA 2017
Set type: predicted targets of a microRNA
Resource: http://www.targetscan.org/

Genes (1530):
Irgq, Vangl1, Srgap3, Zranb3, Lrtm2, Etv6, Tmem209, Actb, Sf3b1, Gabra4, Hsf5, Nek1, Antxr1, Mob3b, Ccne2, Megf11, Pdpr, Btf3l4, Adgrg2, Nmd3, Syt13, Loxl4, Tiparp, Abhd3, Cdyl,
Col12a1, Pcgf5, Masp2, Zc3h6, Trim35, Gstm5, Ehbp1, Dlx6, Dexi, Il6ra, Sdc2, Dcph1, Dcc, Nrsn1, Abcc2, Baz2a, Fstl5, Ogt, Ufm1, Tbl1xr1, Cyp51, Cd84, Gpr171, Cdca7, Thbs2,
Trak2, Plcb2, Ccdc93, Srsf10, Ccdc169, Enpp6, Stat6, Epb41l2, Mcts1, Akirin1, Sh3glb1, Polr3g, Foxp2, Apool, Nek9, Cntn2, Satb2, Disc1, N4bp1, Ddit4, TRIM6-TRIM34, Slc4a10, Aif1l, Cep72, Lgalsl,
Mzt1, Cox7b, Phc1, Samd12, Naa16, Nxph1, Lrrtm2, Ankrd26, Pnrc2, Pcdh18, Cdk5r2, Rbpjl, E2f1, Gfm1, Bcl11a, Kif21b, Midn, Cyfip2, Samd4, Clock, Cdh6, C1d, Fpr2, Fam222b, Ppp1r15b,
Yes1, Cabp5, Msra, Syngap1, Slc17a6, Bmpr2, Med23, Snx13, Utp15, Fundc2, Celf6, Fzd5, Robo2, Onecut2, Grhl1, Gna13, C11ORF45, Pald1, Ticrr, Cnot4, Slain1, Fmnl3, Tmem185b, Srp72, Wasf2,
Rab33b, Fbxl2, Zfp746, Dicer1, Cd6, Tmem47, Rcn2, Med26, Amd1, Zmynd8, Slc4a4, Selenoo, C5ORF63, Rabif, Cep57l1, Slc24a4, Sgip1, Gria2, Gca, Efemp1, Dctn4, Kalrn, Mmp14, C21ORF62, Arhgef18,
Mapk4, Mtx2, Prkg2, Zkscan2, Brwd3, Mtpn, Zscan29, Scn7a, Slc35h1, Efcab3, Pou4f2, Eri1, Grin2a, Nudt19, Adcyap1r1, Notum, Fbxo40, Crebrf, Slc7a2, Ubxn8, Trim23, Olfml2a, Nrl, Mapre2, Nras,
Gk, Ulk2, Fgf2, Ca5b, Slc25a44, Shroom3, Rbms3, Atf7, Syne2, Tprg1, Pou3f2, Runx2, Ndufb4, Mapk1, Ube4a, Ino80d, Trappc10, Zfp185, B4galt5, Brwd1, Fzd4, Sufu, Ppfibp2, Epop, Nr1i2,
Shc3, Casq1, Marcks, Arid2, Trim33, Kcnk3, Rmdn3, Txndc5, Mier3, Slco3a1, Ptges3, Hap1, Atxn3, Prdm2, Mastl, Ccnb3, Glrb, Plac8, Ak3, Rasal2, ZNF793, Pde7a, Rapgef2, Adamtsl4, E2f3,
Mtr, Kctd16, Cd99l2, Kif15, Atp11a, Msrb1, Amt, Epb41l4b, Myo5b, Lgi4, Itch, Zfand5, Golgb1, Pld1, Fnbp1, Kcnj10, Ptgr3, Fign, Elovl2, Zmat1, Nherf4, Grpel2, Zfp90, Pdgfra, Kcnj2,
Bcl7a, Ankmy2, Ankfy1, Mgarp, Glp1r, Reep3, Usp31, Slc22a1, Cxcl12, Cxcr2, Rims2, Itga11, Txk, Usp34, Lpgat1, Atxn7l1, Cenpq, Ubqln2, Ctc1, Rab3gap2, Tdo2, Ggnbp2, Ipo9, Rnf141, Synj2bp,
Itpr3, Gm21992, Cdkl2, Gpr12, Msr1, Otc, Phc3, Egr3, Igf1, Mecp2, Ttll7, Nucks1, Ccm2, Bcl6b, Fzd1, Asb7, Tpk1, Kif1b, Dph3, Mid2, Nampt, Xkr6, Slc6a1, Gab1, Fn3krp,
Manea, Nfia, Pknox1, Slc31a1, Gatc, Ptcd1, Hp1bp3, Nedd4l, Spats2, Casp8, Awat2, Rab34, Cbl, Adamts6, Rgs9bp, Tent5a, Il12a, Gpr158, Rbm27, Map4k4, Sacs, Snx18, Rybp, Zik1, Smarcc1,
Azin1, Epb41l5, Sema3c, Ptpn20, Nudt15, Ina, Riok2, Cntd1, Tm9sf3, Slc30a8, Sox10, Ctnnd1, Hif3a, Chd7, Atxn1, Tenm1, Cep97, Tlx2, Crebzf, Gprc5b, Prtg, Bbs1, Tmprss11b, Taf4b, Cdk6,
Cdc14a, St8sia2, Maml1, Ube2d3, Msantd4, Gabarapl1, Bzw1, Pkn2, Klhdc10, Zfp280c, Tnpo3, Mal2, Inppl1, Llph, Nrk, Smc2, Gal3st3, Cdc42se1, Ppat, Abca1, Ephb1, Dlx1, Mdga1, Sacm1l, Phkg2,
Dbf4, Mysm1, Klk10, Gnai3, Ptpdc1, Cggbp1, Mbnl2, Map7d2, Cep128, Ktn1, Ranbp3l, Nanos1, Suv39h1, Pla2g4f, Gldn, Foxf1, Ank, Ankrd6, Arhgap12, Fstl4, Pcyt1a, Haus5, Spef2, Phf6, Dap,
Phtf2, Zfp202, Igf1r, Abhd13, Rgmb, Fgf7, Sox11, Bbip1, Mrpl52, Efr3b, HLA-DMA, Med13, Cyb5rl, Ppfibp1, Lrrc55, Otud7b, Ncam2, Qrsl1, Hapln3, Insl6, Cdc25b, ZNF483, Ndufaf4, Caln1, Neurl1b,
TP63, C6ORF62, Stxbp5l, Spcs3, Vapa, Wnk1, Etf1, Heca, Sack1a, Fbxo11, Pip4p2, Rab22a, Myo3b, Timp3, Tmem165, Cybrd1, Hcfc1, Epn2, Mbnl3, Zfp36l1, C16ORF87, Wdr33, Mrpl47, Cog3, Ogfod2,
Trpc5, Abhd12, Vps35, Arx, Cwc27, Appbp2, Spdyaos, Dgkd, Herpud2, Acsl6, Slc22a15, Fpgt, Ypel4, Ddx3y, Fras1, Dchs1, Sin3a, Nrg1, Phlda3, Dlg2, Kdm7a, Dennd1a, Asxl2, Hps3, Pfkfb4,
Six4, Gigyf1, KIAA0100, Stx12, Lztfl1, Zfp704, Spsb1, Mylk, Rims3, Cdv3, Gpd1, Adamts5, Aida, Rras2, Hypk, Jrk, Hmgb3, Nrp1, Atp6ap1, Lrp6, Sh3bp4, Trim34a, Uhrf2, Slk, Socs4,
Arl5b, Prdm16, Boll, Gjc1, Tmem229a, Trem1, Arpc4, Zdhhc21, Tmed5, Hoxa13, Nufip2, C17ORF58, Ptpn12, Ptger4, Clrn1, Iqsec3, Sema6d, Tgm5, Ankrd31, Tpst1, Fry, Kcnk2, Il17rd, Spire1, Egf,
Whamm, Cdc14b, Zfp609, Actc1, Fam177a, Polr1f, Elk4, Pigh, Eif5a2, EIF2S3, Abcc5, Aasdhppt, Prkca, Purb, Kat2b, Nap1l5, Adamts19, Trim32, Ctdsp1, Mga, Ptprk, Lrrfip1, Nhlh2, Bsn, Crisp1,
Dsp, U2surp, Zfyve16, Hpgd, Slc6a6, Tmem260, Nufip1, Pde8b, Cdc27, Tnrc6b, Entpd7, Stk35, Tyw2, Nup58, Maneal, Osbpl11, Zfp750, Adgrf3, Mlec, Zfp322a, Galnt15, Stam2, Elavl1, Diras2, Septin3,
Fam169a, Diaph2, ZNF274, Prkacb, Fcmr, Creb3l2, Chordc1, Cdkn1a, Zfp318, Sema3a, Ribc1, Hsd17b11, Abcb10, Map3k13, Nacc1, Gen1, Aff4, Mecom, Myo10, Cyp1a1, Camta1, Sec63, Gnb4, Trim2, Kcnq3,
Sema5a, Rfx7, Ppip5k2, Xk, Lrp2, Sdc4, Dcaf10, Cacng2, Ccny, Tshz3, Mro, Ipcef1, Pfkfb2, Vwa8, Shroom2, Sfrp1, Fbxo46, Pfn2, Tcf24, Nhlrc2, Nckap5, Mlf1, Sel1l3, Pigm, Megf9,
Cyyr1, Fam120a, Wdr89, Birc6, Igf2bp1, Chm, Xylt1, Lmbr1, Marveld1, Ppp4r2, Zdhhc23, Pglyrp4, Mapk9, Nrxn3, Agfg1, Col4a1, Ube2g1, Lrrtm3, Dsg2, Sox1, Marchf4, C18ORF25, Nsd1, Med14, Desi1,
Clybl, Eif1ax, Vps39, Enah, Atad2b, Sox6, Atp2c1, Gid8, Marchf5, KIAA1211, C16ORF52, Usp46, Dennd1b, Ptbp2, Pak2, B3glct, Ifnl2, Mark3, Ppp4r4, Zbtb24, Paqr3, Rora, Phpt1, Ppfia1, Larp1,
ZNF780B, Nckap1, Abce1, Ccdc73, Itpripl2, P2rx6, Greb1, Arg2, Plekha5, Pou2f1, Scml2, Sgcb, Zfp260, Cfap97, Necap1, Dsg1a, Oxct2a, Slc12a6, Sbspon, Serbp1, Entpd1, Wnt2, Aadacl3, ZNF197, Fam76a,
Cux1, Mrpl22, Lamc1, Pappa, Tigar, Hbs1l, Kcnmb2, F13a1, Prdm8, Gpc6, Kcnk16, TCL1B, Asap1, Ubp1, Iars1, Fndc5, Eif4ebp2, Calm1, Alg10, Nlgn1, Ppp2r1b, Mycbp, Nol4, Rheb, Lgr5,
Igsf3, Gabrb2, Pik3c2a, Ccdc14, Nell2, Recql, Bag4, Sox21, Plxnb3, Dcun1d1, Lpl, Rwdd4a, Cep95, Nox4, Relch, Fgf12, Prr29, Son, Zc3h12c, Snap91, Sv2b, Zbtb21, Ldah, Cnksr2, Ntsr1,
Cep350, Mgll, Gid4, Necab1, Rerg, C1qc, Slc6a17, Chml, Wbp2nl, Sec61a1, Tlcd1, Helz, Taf5l, Ahr, Slc35e1, Pde11a, Atp6ap2, Ppfia2, Fndc3a, Capn7, Lims2, Fli1, Agpat3, Foxn1, Fmn1,
Pxylp1, C16ORF72, Man1a, Rock2, Cdc50a, Stx11, Setd4, Wee1, Vma21, Tmem167, Hmcn1, Dgkg, Cdk19, Zfp655, Kcnip1, Rab21, Lonrf2, Wdr20, Pum2, KIAA1147, Clhc1, Masp1, Frem2, Atp1b4, Kif6,
Lclat1, Pdxp, Gspt1, Mrtfb, Myd88, Cd93, Gpc5, Scn4b, Il6st, Rph3a, Zfp740, Gxylt1, Efr3a, Gosr1, Cpm, Zxdc, Srek1ip1, Homer2, Atp13a3, Hyal4, Dok6, Entrep3, Ripk1, Slc9a5, Oga,
Camsap2, Sparcl1, Exoc5, Fgf23, Pole2, Dcaf17, Rcn1, Cul3, Tsr2, Gnb1l, Tomm70a, Palld, Mtdh, Atpaf1, Smg5, Spin1, Slc7a8, Rfxap, Tril, Tmem19, Mrps16, Csnk1d, Nme9, Eif4e3, Arfip2,
Hhex, Prdm1, Cryl1, Smpdl3b, Cacul1, Scg3, Ablim1, Mfsd8, Zfp526, Casr, Slc11a2, Aifm3, Edil3, Atm, Spred1, Golim4, Stmn3, Skida1, Rpgrip1l, Kif3c, Cacna1c, Slc6a14, Ankrd44, Rffl, Hdac3,
Zfp451, Ddhd1, Tbc1d25, Svil, Dydc2, Camk2g, Psd3, Rnf216, Ociad2, ADSS, St8sia1, Rfk, Tmed7, Tspan33, Tyk2, Efcab14, Zfp326, Myoz2, Tnks, Rnf169, Mcc, Nipa1, Gdap1, Bicd2, Atg12,
Clic5, Pls1, Rp9, Sypl1, Raver2, P3h2, Cilk1, Rbm4, Wtap, Donson, Rhoa, Ahcyl1, Rcor3, Rap1a, Secisbp2l, Fam161a, Gjb2, Pcmtd1, Aplp2, Ms4a2, Sirt5, Nusap1, Sh3tc2, Nefl, Tnrc6a,
Prnd, Tmem229b, Nrep, Hsdl1, Eml1, Axl, Zpld1, Prkaa2, Ksr1, Gucy1a1, Fam131b, Ypel1, Arhgap11a, Snx4, Irx3, Muc15, Prdm9, Taf1, Asgr2, Ube2e1, Atp6v1c1, Enam, Dync2h1, Serp2, Itk,
Srsf1, Zbtb41, Xpo4, Usp27x, Pan3, Sost, Kpna4, Ythdc1, Pop4, Clcn5, Tmod2, Txndc17, Hes2, Ube2j2, Fibin, Ttbk1, Nf1, H2ax, Kitl, Mturn, Myl12a, Ankrd17, Dstyk, Iqsec1, Arhgef38,
Ano7, Syn2, Dusp4, Ppp1r9a, Uhmk1, Arvcf, Chst4, Trpc1, Aqp4, Eif4e, Snap29, N4bp3, Myrf, Prc1, Aff2, Eya4, Uprt, Mctp2, Synpr, Cd164, Gramd1c, Rnf38, Asic1, Dcun1d5, Moxd1,
Il1rap, Rapgef5, Cldn1, Zbtb35, Mtss1, Acadm, Zbtb7a, Stk32a, Scn3a, Bloc1s6, Hoxd8, Rnft1, Tdrkh, Ints12, Cfap69, Ndrg4, Lnpk, Nos1ap, Kifbp, Tmx1, Syt1, Arap2, Lin54, Ccnd2, Ivl,
Phactr4, Ing5, Kif3b, Xrcc5, Gria1, Cacna1e, Adi1, Dvl3, Pcsk5, Kif12, Plscr4, Tbc1d8b, Lpp, Trim44, Ppp6c, Plxdc1, Krtap24-1, Hemk1, Smad4, Abcc4, Crot, Tbc1d5, Rbm47, Arl4a, Ahi1,
Brcc3, Cmtm4, Mmp2, Zfp652, Gulp1, Tent5c, Shroom4, Rcbtb2, Caprin1, Ptpn11, Abcc9, Acot13, Col19a1, Kdm5d, Lpcat1, Ptpro, Pttg1ip, Cacng3, Polr1d, Tgm2, Mkln1, Trdmt1, Slc1a3, Actl6a, Stk32b,
Sh3pxd2b, Tnfaip1, Abhd10, Mctp1, Cmpk1, Cnot6l, Mindy2, Prpf4b, Tubb1, Lig4, Coa3, Arb2a, Hopx, Tnfrsf21, Pcdh15, Ybx1, Mospd2, Hydin, Polh, Map1b, Rcbtb1, Srsf6, Unc13c, Dyrk2, Ptpn3,
Rabep1, Kdsr, Qki, Plekhg2, Dpp4, Rimkla, Kctd3, Idh1, Lcorl, ZSCAN16, Cltc, Cept1, Phf20, Nudt11, Shox2, Frem1, Hnrnpa3, Clasp2, Tmem108, Klhl4, Col4a3, ZNF558, Dpp8, Rbm45, Dtx3,
Bola1, Zfp462, Aifm1, Wasf1, Rab8b, Phf24, Ifnlr1, Tenm4, Ppp3r1, Mmp16, ATP5J2-PTCD1, Kank2, Rab17, Prpf4, Lrrc58, Ccdc7a, Gja1, Hnrnpll, Arl8b, Plekhb2, Krabd3, KIAA0754, Pura, C20ORF202, Gabrg2,
Rtl8b, Il17re, Cimap3, Pakap, Cd36, Slc28a3, Ascc3, Gnrhr, Atp10d, Fgd4, Kcnmb4, Bex4, Ralgps2, Sox9, Ophn1, Lhx1, Phka2, Col4a6, Cxadr, Bnc2, Dmp1, Sema3e, Gtf3c4, Gopc, C6ORF120,
Osbpl6, Lfng, B3gat3, Arhgef26, Ildr2, Sec23b, Trit1, Slc26a4, Sox12, Ift80, Leprotl1, HLA-DOB, Mog, Syncrip, Arhgap31, Lsamp, Fut9, Agps, Gprin3, Zfp1, Tmem25, Kcnn3, Wdr45b, Sox14, Clstn2,
Msmo1, Orc4, Bmf, Spryd7, Hoxd3, Gzf1, Cul4b, Rufy2, Napepld, C11ORF58, Tspan5, Apof, Popdc1, Ppm1a, Stc1, Gabrb3, Sfta3, Tfcp2, Cd1d1, Dpy19l3, Tmem220, Tmcc3, Galnt7, Sall3, Mettl3,
Slc30a7, Parp9, Paqr8, Atxn7, Grip1, Peg3, Ttyh2, Dync1li2, Pabpc4l, Rbm5, Kdg4, Gask1b, Afp, LTO1, Nup62cl, Syt6, Tpp2, Trim25, Htr1f, Klhl8, Mmp8, Vps37c, Sgcd, Kcna1, Mief1,
Mettl16, Pabpc1l2a, Gsk3b, Serpinb5, Rlim, Mob1b, Myh10, Zfp106, Ero1a, Celf4, Fbxo33, Cox15, Ddx6, Tmpo, Il16, Tnfrsf11b, Adamts17, Slc16a12, Adora2b, Gng2, Exosc1, Trib3, Neo1, Xiap, Prlr,
Fuca2, Zhx3, Esyt2, Srgap1, Zscan2, Ubr5, Scai, Mpl, C1galt1, Pds5b, Ube2a, Nrxn1, Clec1a, Mfap3, Nags, Ccn4, Tusc3, Nr4a2, C1ORF21, Il13ra1, Gsg1l, Icmt, Gorab, Lmod2, Zfp143,
Kmt2a, Grm5, She, Dusp16, Acaca, Rps6ka5, Pter, Lcor, Ackr3, G3bp2, C22ORF39, Slc38a1, Oxgr1, Lims1, Lhfpl3, Gli2, Slc2a13, Cep85l, Bend4, Bpifa3, St6galnac6, Lrch2, Wasl, Mcmbp, Gdap2,
Hoxd13, Stard8, Kcng4, Kat6a, Peli1, Dcun1d3, Kcnma1, Map2k4, Gpr137c, Clic4, Lonrf3, Amer1, Slc24a2, Nsmf, Lpin1, Dcun1d4, Ccdc88a, Pcmt1, Acsm3, Togaram2, Ncoa1, Nme5, Ube2d4, Rgs21, IFNL1,
Dlc1, Acox1, Pwp1, Siah3, Rsad1, Clint1, Tonsl, Nfib, Nedd4, Epha4, Plpp5, Yipf5, Tk2, Fhip2a, Zdbf2, Ptpn13, Tnks2, Lrrc19, Aph1b, Slc39a9, Taok1, CHURC1-FNTB, Asb8, Rcor1, St8sia3,
Tmem50a, Marchf1, Ikzf2, Arel1, Ssh1, Gabra5, Spock2, Msl2, Shisa6, Pcdhb6, Ttc9b, Twsg1, Dtwd2, Reps2, Bmp8a, Katnal1, Fntb, Dynlt2b, C2ORF68, Nolc1, Ndc1, Rpp30, Alg9, Pacc1, Tmem117,
Trim59, Dusp3, Maoa, Cdk16, Spata6l, Prrc2b, Gpr37, Avpr2, Ccdc184, Slc12a1, Pphln1, Btg2, Map3k3, Dnase2a, Dars2, Clvs1, Wipf2, Amigo2, Smad2, Samd5, ZNF169, Espl1, ZNF780A, Pabpc1l2b, Tulp4,
Sos1, Canx, Dcdc2a, Hgf, C4ORF19, Otud6b, Zfp37, Mtmr6, Pias1, Zeb2, Slc16a1, Fgf14, Stxbp5, KIAA1324, Rhoj, Sertad4, Tmem202, Timm8b, Cdk2, Snapc1, Rab23, Hephl1, Esf1, Gabpa, Ywhag,
Ctxn1, ZNF362, Slc30a4, Vwa5a, Agbl5, Nyap2, Rc3h1, Pdzd11, Csrnp3, Ccnt2, Pogk, Tubgcp5, Chst11, Gcnt1, Snx27, Otud4, Etv4, Smim12, Ppp2r5c, Dusp6, Mtg2, Notch2, Dmxl1, Aak1, Taok3,
Amot, Sp3, Lrp2bp, Aplp1, Gria4, Naga, Fam161b, Agl, Ereg, Mef2c, Zic5, Smim15, Gdf11, Emb, Slc25a16, Kcnj15, Mageb1, Traf6, Cds2, Ets2, Hipk2, Atp6v1g1, Stau2, Gan, Scn5a,
Dact1, Kdm2a, MFSD4B, Epha2, Hnrnpa2b1, Npnt, Cul5, Col4a5, Scgb3a1, C4ORF46, Ago4, Bcl2, Piga, Aff1, Angpt2, Tmem255a, Rbm20, Hadhb, Zfp207, Epha3, Tmem170b, Abtb2, Rgs13, Pirt, Zfp182,
Slc5a12, Pcgf3, Cbln4, Dtx4, Thoc3

Gene set: mmu-miR-3964
